Organism: Rattus norvegicus
Source: Rat Genome Database disease ontology annotations
Evidence codes: ISO sequence orthology

Genes annotated directly (4):
- Abca3 (ATP binding cassette subfamily A member 3): ISO from ClinVar PMID:18024538
- Rab5b (RAB5B, member RAS oncogene family): ISO from ClinVar PMID:25741868
- Sftpb (surfactant protein B): ISO from CTD; ISO from OMIM; ISO from ClinVar PMID:10378403
- Sftpc (surfactant protein C): ISO from ClinVar PMID:25741868

Disease: Pulmonary Surfactant Metabolism Dysfunction 1
Identifier: DOID:9001026
Synonyms: congenital pulmonary alveolar proteinosis 1; Interstitial Lung Disease Due To Surfactant Protein B Deficiency; nonspecific interstitial lung disease due to surfactant protein B deficiency; SFTPB-RELATED DISORDER; SMDP1
Parent terms: is a interstitial lung disease; is a Congenital Pulmonary Alveolar Proteinosis
